Organism: Caenorhabditis elegans
Source: WormBase anatomy annotations

Genes expressed here (2):
- unc-17 (Vesicular acetylcholine transporter unc-17): WBPaper00005027; WBPaper00049020
- cho-1 (High-affinity choline transporter 1): WBPaper00049020

Structure: PCCR
Sensory neuron of postcloacal sensilla in male
Identifier: WBbt:0004403
Parent terms: is a PCC; part of cloacal ganglion; part of postcloacal sensillum right
